Organism: Homo sapiens
Source: Harmonizome dataset GeneRIF Biological Term Annotations
Set type: biological term
Association: gene-biological term associations from literature-supported statements describing functions of genes
Measurement: association by literature curation

Genes (1175):
LRP6, TAGAP, TPO, CST3, MMP3, APOE, ATRN, SLC18A2, NOD1, LBP, HDAC3, PAM, CFI, ADORA2B, CAMK2G, HLA-DRB3, UTS2, PNPLA3, PDE3B, TNFRSF1A, KL, BSCL2, HSPA4, MMP12, GALNT2,
GPNMB, GPSM1, TMPRSS6, IFNL3, GJA4, GLUL, C3, HPSE, IGF1R, TNF, IL10, CD38, ABCA1, MAF, SLC5A1, TNFSF11, TGM2, ALPK1, KIRREL1, TNFRSF18, HSD11B2, PPARD, PYGL, EGFR, CAPN1,
CXCL16, C4B, RGS7, P2RX1, DBI, ITGAM, TRPM6, IL12A, ARHGEF11, CYP24A1, RFX6, ELN, LPA, ABCC8, LTBR, PSMD9, HINT1, HEXB, DICER1, HNF1A, CTNNB1, ADRA2B, CD59, POMC, ASIP,
TFPI2, ARAP1, IL2, MIRLET7A1, TPM1, CMA1, AKT2, DIO3, RLN2, FBP1, HMGCR, SDC1, GSTM1, CHI3L1, NEUROG3, ABO, IGF2BP3, WRN, ALOX5, MIR126, MAP3K1, NFATC2, PF4, C1QTNF1, TRMT10A,
PRL, CYP2A6, CMKLR1, PTPRC, GATA4, CYB5R4, CTLA4, MIR7-1, NUAK2, TRIB3, HPDL, IDDM7, KRAS, GIPR, CYCS, TXNIP, SOST, CFH, ACSL1, S100A9, OGG1, TPSAB1, PLAT, ADRB3, KLF7,
PSMB8, ENPP1, MIR144, PRSS1, REN, IL21R, CNDP1, SPINK1, RORC, TWNK, MCL1, MAFA, HLA-A, TF, FADD, GPRC5B, HLA-DOA, TNMD, PDX1, NR1H3, CYP2R1, FAS, TCF19, CXCL8, THRAP3,
CTSV, PRTN3, PLIN5, NFKB1, SOD2, MBL2, CD40LG, APOA4, BTN2A1, ZFP36, INSIG1, SERPINE1, TAP2, GRB10, EGF, MBOAT4, TRPM2, LRP5, BMP7, PCSK2, ADH1C, KIF6, MT1A, TLR3, DDIT3,
H6PD, IL1A, NOD2, PPIA, UCHL1, CLDN4, FOXA2, CYP3A4, JAZF1, PPARGC1B, GLO1, BNC2, ATP4A, LRP2BP, GPX3, HK1, STAT5A, BTC, HP, SLC39A6, ACLY, TBXA2R, OXT, CYP2D6, FGF1,
SPP1, GHSR, FUT2, CD163, TEK, CD4, CPVL, RIGI, GSTA1, ELMO1, RAPGEF1, NUDT1, KIR2DL1, TGFBR1, CXCL12, CCL5, CASR, STX4, KIFC1, CACNA1D, P2RX7, CXCL5, CDK4, P2RY2, G6PC1,
NRF1, TSC2, SHH, USP36, CRY2, PCBD1, CBR3, CETP, EDNRB, APOA2, ANGPT1, HYMAI, YES1, GCA, FN3K, PROM1, IGFBP3, MNX1, KCNJ11, AIF1, GNB1, TCF7, PRDX6, UMOD, PPY,
AP3S1, HLA-DRB1, LIPG, CELA3B, ATP6V1H, DUP2Q31.1, KCNJ8, AHSG, BMP4, GSK3B, KIR3DL1, SFRP5, ATM, EP300, CX3CL1, IRS2, MIR155, LGALS9, NOS1AP, AVPR2, UGT1A, MTNR1A, WNT5B, GCG, IGF1,
WNT5A, PAOX, PPP2R2A, PPP1R12A, PCNT, HBA1, GRK5, OLR1, UGT2B15, LMNA, CXCL10, NR4A1, ADIPOR2, MUTYH, PRKAB2, GOT2, NR1I2, CHRM3, MIR130A, MIR16-1, CLU, CYP2C9, LRRC7, MMP9, SOCS2,
NTRK2, SLC2A2, S100B, IDDM9, MYD88, CALCRL, SELL, MAPT, MPO, PLIN1, PASK, REG1A, SIRT6, PRKCSH, HSPA1B, ALOX15, NUCB2, TRPC1, RPS6KA6, FGB, NPY2R, ATP5F1B, DHCR7, SIRT3, HIF1A,
EIF2AK2, SLC16A11, CACNA1E, NPHS2, MT1F, UBE2E2, MIR24-1, PAX4, NFKBIA, SI, CA1, SCARB1, NAT2, BTNL2, GDF15, RBP4, MEST, ADCY5, INS-IGF2, BMP6, MIF, NKX2-2, B2M, HRH4, GPT,
WFS1, FBLN1, ALPL, DPP4, PTGS2, SETD7, GLIS3, PDCD1, LPIN1, PKLR, SLC2A10, CAT, NFE2L2, SLC30A8, CHN2, FABP2, HNF4A, RETN, PBX1, IRAK1, SOD1, HGF, TFPI, DKK1, ITGA1,
NPHS1, SRR, MAP4K5, CYP2C19, MAPK7, AMY2A, MGMT, IL1R1, TNNI3, ANGPTL4, GPX1, SLC16A1, TCF7L2, IAPP, SUV39H1, GATA6, TAC1, PARP1, GLI2, RUNX3, ATP5PO, ADRA2A, HMGA2, UCP3, RPS6KB1,
CAPN2, CD34, ARHGEF12, PRKCB, ADM, PSMA6, PCK2, MME, PTGIS, PIK3C2G, NRP1, ERO1A, IL1RAP, TIMP3, OXCT1, PLIN2, SORCS1, TLR2, FADS1, NEIL1, NNAT, VASP, GLP1R, ABCC5, C4A,
MLXIPL, VWF, PTPN2, PYY, CXCR1, SLC9C1, FSTL3, EXOG, PCK1, TALDO1, HNF1B, NAMPT, APOA5, NR3C1, SERPINA12, ROCK2, MSTN, NOTCH2, ABCG8, PINK1, MTTP, SOCS3, TLR7, SLC5A3, KLF5,
DCAF17, TWIST1, ALDH1A1, CD48, P2RY12, ANG, RB1, PON2, IL7R, BMP1, LRP1, DLK1, ADORA2A, STK11, TRBV20-1, CD28, CNR1, NDUFB6, USF1, CASQ1, ITGB2, GPD1, UCP1, MMP10, CLPS,
BCL11A, REG3A, NOS3, ERBB4, DGAT2, PVT1, HAVCR2, ARID5B, ERBB2, MMP14, PITPNC1, MEN1, NOS1, PRLR, IGFBP2, REG1B, ARNT, FXN, STX1A, NPPA, CCR2, SLC29A3, SOX4, ADAR, PLAGL1,
PTPRN2, AKR1B10, IGF2BP2, LMX1A, RARRES2, C5AR2, ALOX5AP, CEL, DGAT1, TNFSF13B, PRKAG2, CDKN1C, SRF, F2, FTH1, TCERG1L, CD86, IL1B, SREBF1, ABCB1, NOS2, KLF4, HFE, GAL, GPIHBP1,
FNDC5, LARS2, CIITA, IL22, AHI1, NR0B2, GCK, CX3CR1, SLC16A4, MAPK14, APP, HTR2A, IFNB1, SMAD7, IL7, GC, FCGR3A, MIOX, LEP, ADIPQTL2, RYR2, VTCN1, MIR146A, KIR2DL2, CLCNKA,
PRSS16, MIR143, IL1RN, IL15, FOXP3, ACTN4, NRG4, MIR93, MCF2L2, FOXC2, PROC, GIMAP5, ANGPTL8, PGC, CYP27B1, IMPDH2, BDKRB2, AOC3, NCF1, CSF3, ADAMTS13, GCH1, MCAM, FGF21, VCAM1,
ACACA, CDKN2A, FABP6, SLC19A3, FTL, NANOG, HSPB1, DACH1, NEWENTRY, FTO, FOXO1, SIRT1, CD274, PIK3CG, CD44, ITPR3, KLRD1, SLC11A1, PPARGC1A, ADAMTS9, SLC19A2, IL21, TTR, SELENOS, CUBN,
SGCG, AMY1A, GJD2, ANXA1, SLC40A1, TMEM163, PTH1R, OGA, SLAMF1, CD1D, CP, FGF23, CDKAL1, ITCH, CISD2, SLC22A1, S100A12, IL4R, PRF1, PROX1, ACE, PGF, WDR72, COL18A1, IGF2R,
ADH1B, TNFAIP3, DDAH2, APOM, IDDM17, PTEN, VDR, ANGPTL2, CD226, CYP3A5, PRKAA1, ARG1, IL17A, BLK, HSPE1, CPE, IRX3, ENSA, IL6, AGT, SLC6A4, CYBA, CAMK1D, SPON2, PAPPA,
CFTR, ENO2, OSM, TIMP1, SNAP23, PLA2G2A, INSM2, MC3R, ILF3, ENTPD1, E2F1, ANK1, SLC5A2, HSPA1A, FASLG, TRPC6, CD74, STEAP4, BMAL1, VTN, GAD2, PTPRS, CYP11B2, MIR29A, FFAR1,
GYS1, KLK1, PAX3, MIR21, PCCA, NCR1, PPARG, KIF17, CLDN1, CPB2, CEBPA, AVPR1A, PREX1, NKX6-1, GGT1, IFIH1, SELENOP, GOT1, HMGB1, SPARC, SERPINA1, KDR, CRP, MTHFR, NR5A1,
LAMA1, PTHLH, FAIM2, PIK3CB, KCNJ5, F8, FADS3, APOC1, STAT1, HLA-DMA, PAX6, FDFT1, TERT, SLC29A1, FGF2, ADPGK, SLC23A2, STRA6, ZEB1, FST, CAV2, FOXO3, KLF2, MT-ND1, CRTC2,
HHEX, PPP1R3A, ATF6, ANGPT2, CYP17A1, NEUROD1, TLR5, ATF2, GSTP1, SELP, PARL, CRYAB, SIAE, NOX1, TMEM18, SLC2A3, ELOVL6, HMGA1, UTS2B, APOB, MADD, BGLAP, ZFP57, GRN, NR1H2,
LPIN2, HLA-B, INSR, MBL3P, CTSB, ITGB3, CXCL1, LCN2, IDE, PC, TSC1, LIPC, CAPN10, CHEK2, CD2AP, ALDH7A1, ADRB2, PLA2G7, IL6R, MAP3K5, ATP1A2, PHTF1, AGRP, HES1, AIMP1,
GNB3, AGTR1, ITGA2B, HAVCR1, PDK4, WWOX, EZR, AVP, ITGB1, PCSK1, TFB1M, LPL, MEF2C, KLRC3, GSC, ADA2, PTH, CTF1, RLN3, HECTD4, GCGR, ACP1, HMG20A, XDH, SLC22A2,
RNLS, SERPINF2, EDN1, C2CD4A, TIAM1, MT-TE, IGF2, PTPRD, FADS2, HSPD1, IRF8, HSD11B1, ADIPOQ, CNDP2, LNPEP, KLF10, LGALS3, TLR4, OAS1, PLA2G4A, CSF2, FAP, SMAD3, TXN, CBLB,
HNRNPD, EPO, ECE1, EPHX1, BDNF, TNFRSF11B, TAF5L, KIR2DS2, ADCY3, KEAP1, IFNA1, HSPB2, NPPB, C1QTNF3, MFN2, IL2RA, ACAD10, SOCS1, ITGAL, SUV39H2, HADH, MEG3, G6PC2, F3, CFP,
SPRY2, EIF2AK3, MAPK3, UGT2B7, ALDH2, NPY, HLA-DPA1, PIK3CA, SCD, NFKBIL1, CLTCL1, NLRP1, IL4, TRIB1, IGF2BP1, NOTCH3, MYL2, IRF5, MAOA, SLC2A4, GNAI2, AR, EXT2, ACE2, CCNL1,
MIR145, MICB, NSA2, MSN, GAS6, IKZF4, IFNG, KCNJ10, MT-ATP8, ESRRG, SGK1, TRPV4, BCL2L11, S100A8, CDKN2B, APOL1, CXCR3, GH1, KCNQ1, FGF19, PEMT, ELANE, LEPQTL1, IKZF1, HSD3B1,
APOA1, TNFSF14, IL6ST, HSPA5, LY75, SLC22A4, STAT4, HLA-G, AKT1, INS, LIPE, RHD, PEA15, DDOST, DUSP9, ESAM, GSTA4, F5, IL23A, PTPRN, CDK11A, TGFBI, SLC47A1, CLOCK, MICA,
FAAH, IL27, SLC39A10, RAC1, LCAT, MIR222, HMOX1, PCLO, POU5F1B, HLA-DRB4, NPPC, AQP7, LTA, CHGA, CREM, TFAP2B, SERPINF1, PTPRF, ALAD, ENHO, ACACB, FLT4, CLEC16A, ENGASE, SLC22A5,
EIF4A2, PTPN22, ABCG1, PRKCD, HTR1A, CYP2J2, GHRL, ARHGAP4, TNNT2, IL18, TRPV1, RASGRP1, TPI1, HLA-DPB1, IGFBP5, PCSK9, APLN, GCKR, CYBB, BCR, TAP1, ICOS, MED4, SAA1, FABP1,
CEACAM8, TGFB1, GZMB, LGMN, VIPR1, TNFSF12, AQP2, TNFSF10, PIK3R1, PRKAA2, MIR375, HLA-DMB, HLA-DQA1, SLC2A1, APOD, MAN2A1, UBASH3A, SERPINB2, ISL1, PPRC1, FN1, ENPP2, SHBG, SUMO4, GGT2P,
INPPL1, PON1, TBX21, CPT1A, RXRA, S100A4, ITLN1, IL13, TP53, GFER, GCLC, SHC1, MGLL, IP6K1, KIF11, CTH, RAN, STAT3, GFPT1, GFPT2, PLG, CYP1A1, ALB, XBP1, FABP3,
PSD, CD36, BCHE, CALCA, FASN, RDX, SLC16A13, THBD, INHBA, DOK5, MMP1, MGP, IGFBP7, POU2F1, APOC3, PRDX4, TBC1D4, BRAP, FABP4, HCRT, SLC6A2, LGALS1, NLRP3, GPAT4, MAPK1,
KIRREL2, KCNA3, CCND2, CCL2, CXCL9, MMP2, TLR9, SLC25A4, LRP2, G6PD, LIPH, IGHE, FLT1, CCN2, VEGFA, DRD2, PLA2G6, LCK, VNN1, GAP43, ALMS1, IL33R, DEAF1, IL12RB2, KCNMB1,
EXOC4, BACH2, C2CD4B, FGG, FCGR2A, ESRRA, KLF11, PTGES2, NPR2, LEPR, MT-TL1, CDC123, PTF1A, GAD1, APLNR, KCNJ15, ADAM10, KLF14, GPX4, ESR1, IGFBP1, ADIPOR1, CEBPB, ADAM17, ERBB3,
AMPD1, PHB1, CCR5, DEXI, PLTP, SCG5, SLC3A2, PTPN1, PTX3, MIR518D, ADA, PER3, UCP2, EEA1, CXCR4, MTOR, CCL3, PRKCZ, CD14, IRS1, IL12B, JAG1, MTNR1B, GSTT1, POLI,
PKN2, HLA-DQB1, AGER, POLG, FFAR3, TAB2, GRK2, GAL3ST1, APEX1, ATP2A2, TRPM5, SELE, LTF, PPARA, DDAH1, BBS10, ITGA2, TNFRSF1B, CALD1, LIN28A, DNASE1, MC4R, RHOA, NFATC4, MYO9B,
ATF4, SH2B3, CD40, DUSP12, UTS2R, MAPK8IP1, GHR, ICAM1, TLL1, HYAL1, NQO1, TRPM7, SOX2, EDNRA, VWA2, DNAJC3, STXBP3, GIP, CD24, AKR1B1, SORD, DIO2, HLA-C, BACE1, GLB1

Gene set: diabetes
A metabolic disorder characterized by abnormally high blood sugar levels due to diminished production of insulin or insulin resistance/desensitization.. A heterogeneous group of disorders characterized by HYPERGLYCEMIA and GLUCOSE INTOLERANCE. (Experimental Factor Ontology, EFO_0000400)
